11-cis-Retinal
Homo sapiens, DSigDB

Evidence: text mining of abstracts

Genes named with it (197):
- SOX2: PMID 23739135, 25057212, 23145006, 23524971, 22096077, 21211229
- NELFCD: PMID 23752611, 21787221, 24200675, 24530754, 21296818, 22479415
- CFB: PMID 22661466, 24477607, 25038117, 24634144, 23847315, 24314154
- CASP3: PMID 19951705, 20818164, 23264107, 23306786, 23608328, 21331776
- NFKB2: PMID 22916281, 22118627, 23032068, 22690111, 22235006, 20170650
- STAT3: PMID 23056515, 24416648, 22645143, 20460434, 24129709, 24129709
- CNTF: PMID 21914274, 23744998, 23049090, 22182585, 23194670, 23194670
- ERC2 (ELKS/RAB6-interacting/CAST family member 2): PMID 24200520, 24210906, 24215535, 23936420, 22933801, 22933801
- PCNA (proliferating cell nuclear antigen): PMID 23495202, 22778513, 22714110, 19822206, 24251032, 23257891
- CKAP4: PMID 21753017, 22848339, 23143414, 24403072, 19953081, 19953081
- CCN2: PMID 22553533, 22038708, 24758915, 22447866, 20039857, 24217924
- ARTN: PMID 23271743, 20936061, 22367806, 23642051, 20975932, 20975932
- MMP9: PMID 20577598, 20204129, 21818406, 21818406, 22447861, 21999230
- IL1B: PMID 20352441, 20352441, 20833166, 23572532, 19604164, 19604164
- DECR1: PMID 22472000, 21554774, 20697621, 22417174, 21411718, 21730941
- IGLL1: PMID 22774597, 22560425, 23461154, 20464814, 20352445, 20689193
- CENPV: PMID 22414921, 23036564, 23908186, 19820974, 21656001, 22496826
- NGF: PMID 20436364, 22040304, 21510807, 23986258, 24664675, 21698236
- CNGB1: PMID 22466470, 24676353, 20378608, 21273547, 24504161, 23568263
- RCVRN: PMID 20799639, 24060306, 21465563, 22846442, 24327609, 19887879
- DIAPH3: PMID 21104743, 23362049, 24902832, 23359656, 22561546, 21529956
- NGFR: PMID 22787061, 20857262, 20857262, 19900554, 24664675, 22923615
- MTR (5-methyltetrahydrofolate-homocysteine methyltransferase): PMID 21227470, 23709591, 23864950, 23144857, 22480742, 20530512
- HSD17B1: PMID 23161077, 23161077, 21407811, 21407811, 20393116, 24755348
- SETD2: PMID 23042279, 24731446, 22553600, 23873332, 24712472, 21435465
- RLBP1: PMID 21948619, 24255038, 20696998, 21104270, 22349216, 21229300
- HEBP1: PMID 20238046, 19703486, 24667411, 24400114, 21545836, 21559389
- THY1: PMID 23805828, 19937134, 24699623, 24664692, 22768284, 21426842
- CSF2RA: PMID 22038510, 22378290, 22451436, 21327964, 23035049, 23940527
- CEBPZ: PMID 20424213, 21975530, 21418974, 23483498, 19218986, 22640737
- OCLN: PMID 20463783, 19887877, 20204129, 22438576, 21408222, 23497725
- GPX1: PMID 21873680, 23542575, 21457933, 22628536, 24312404, 20858115
- LBX1: PMID 24505414, 24234651, 23684892, 23970318, 23076630, 22096077
- EGF: PMID 22578230, 22157752, 22848612, 24258025, 24258025, 21051699
- RPS19: PMID 21908583, 21372015, 20036238, 21246546, 20832401, 20801142
- NES: PMID 22880002, 22553511, 24747725, 20857262, 23524971, 20238048
- TAAR8: PMID 23263253, 23989059, 22807301, 23978614, 20212206, 20725840
- SLC22A3: PMID 23988400, 19949834, 22783721, 23237748, 21640104, 23226281
- PDSS1 (decaprenyl diphosphate synthase subunit 1): PMID 23141531, 20053908, 21182949, 22696293, 21046643, 21042410
- REG3A: PMID 20430364, 21767604, 23792002, 20359852, 22558402, 20002522
- KCNMA1: PMID 22427978, 22255463, 24150762, 22871835, 22534108, 21698028
- HBA1: PMID 23178871, 21655971, 22371118, 21850166, 22553745, 20007826
- MZB1: PMID 22544514, 21050880, 20521124, 24900914, 21717232, 19596361
- OTX2: PMID 21963459, 22090505, 21471386, 24234651, 22115999, 24125957
- AURKB: PMID 21950703, 22900206, 24142069, 20428215, 20368504, 20421451
- POTEF: PMID 20406666, 20080108, 23115648, 22273724, 22836777, 21245391
- VIM: PMID 20872245, 24929147, 21519547, 23709255, 22372425, 24215535
- GMCL2: PMID 21541981, 24699380, 19895810, 20190693, 23493298, 23169883
- MTOR: PMID 23554605, 23823831, 23456828, 22683466, 22056987, 22366479
- POU4F2: PMID 20826655, 21622702, 21765429, 23422821, 23729182, 24316157
- CALB1: PMID 21545657, 23284975, 24664680, 20105455, 22634626, 22634626
- ALB: PMID 21659332, 23755549, 23572105, 23406335, 23193205, 21487990
- NONO: PMID 20211976, 21795549, 23611643, 24790194, 24016532, 20410107
- ALDH1A1: PMID 22395890, 22933113, 21138835, 23028851, 21169504, 23220587
- OPTN: PMID 20413851, 23515096, 22157752, 21173075, 23649946, 24520188
- TXN: PMID 20454694, 24964953, 23357298, 24735978, 24735978, 21445046
- ASPA: PMID 23799019, 22301991, 24711457, 23439251, 21701497, 20538999
- CFH: PMID 21734608, 21642625, 20484586, 23288996, 24634144, 23844226
- TJP1: PMID 20463783, 21526120, 21874452, 20204129, 22683799, 24251032
- FGF13: PMID 21364903, 20181607, 24325067, 20670342, 20670342, 23687436
- DNTT: PMID 20840909, 21215300, 21541273, 22110078, 21849425, 23860030
- RBP3: PMID 21613504, 20238012, 21430170, 20098701, 23874796, 23874796
- ACP2: PMID 22368384, 20053991, 21851809, 22435816, 24616664, 21278756
- AAVS1: PMID 24023004, 24281556, 21310920, 23761039, 22034041, 22011645
- TYRP1: PMID 22730183, 21949658, 23557358, 20140456, 20360305, 23132798
- CYREN: PMID 21709244, 21653717, 21590806, 22255951, 21874481, 20719923
- SLC6A3 (solute carrier family 6 member 3): PMID 19830653, 20479888, 22506070, 21312343, 21787855, 21715633
- FN1: PMID 22171163, 24577241, 20181587, 21780924, 22829182, 22194789
- HSD17B6: PMID 23422196, 22319578, 22399771, 20100834, 23765990, 20045325
- CXCL12: PMID 21657828, 20505109, 23439599, 19266313, 21655971, 22129485
- CD55 (CD55 molecule (Cromer blood group)): PMID 24668752, 19895859, 20795574, 23844226, 21044616, 22298338
- CYCS: PMID 22521365, 24739951, 22411528, 25100592, 21134355, 22915032
- NSG1 (neuronal vesicle trafficking associated 1): PMID 23687436, 23922756, 20801142, 23213427, 21480547, 24168990
- GUCA1C (guanylate cyclase activator 1C): PMID 22392341, 21327964, 23940527, 20152158, 22020050, 22912773
- RNASEH2A: PMID 23106649, 22773970, 21789894, 23820171, 23820171, 23313583
- PPARG: PMID 23093773, 21965612, 21136159, 21440105, 20706969, 20049507
- RHOD: PMID 20331421, 20552433, 21360617, 21243153, 22545951, 20864998
- VSX2 (visual system homeobox 2): PMID 20110327, 21609182, 22591375, 20463215, 22848612, 21917795
- FLT1: PMID 21397645, 22252448, 20127810, 20860824, 20473029, 19959648
- ATP1B1: PMID 20521831, 23535650, 21721517, 25096051, 20711468, 24330346
- RPE: PMID 23275899, 19800359, 22266524, 21642623, 23349432, 24573369
- ACKR5: PMID 24061853, 24061853, 23288990, 22977300, 21051730, 23010641
- GCH1: PMID 21703292, 22714110, 22553680, 22764243, 24672008, 22138555
- PDE6B: PMID 20847113, 20931570, 23288902, 21680865, 20936060, 21590807
- PRRT2: PMID 23439601, 21753881, 24265548, 21829758, 21824473, 21896870
- PRDX2: PMID 22350847, 22498302, 20507014, 20689737, 21296744, 24919198
- LDHA: PMID 23518773, 22587431, 23488152, 22247465, 22569379, 23898883
- HIF1A: PMID 21212189, 20005221, 20817091, 20559438, 20388654, 20661586
- PLAT: PMID 23837248, 22131392, 21507515, 20094009, 23908644, 20037915
- F9: PMID 22179529, 21683255, 25001599, 25001599, 20931659, 24172337
- KDR: PMID 22553516, 22553516, 24353059, 21109696, 20473029, 19959648
- INS: PMID 23994438, 20181607, 23572110, 23287790, 21516521, 20580926
- IL10: PMID 22629453, 23918319, 24520190, 23450314, 21296818, 22003106
- AQP4: PMID 21334314, 22138430, 22488449, 24512998, 21896869, 22514320
- ARHGEF7 (Rho guanine nucleotide exchange factor 7): PMID 22595310, 23426737, 24078167, 20730277, 23912576, 21948546
- IL27: PMID 22629453, 24200675, 22685550, 24709810, 24885153, 24664698
- SLC7A1: PMID 22880027, 20565311, 24486147, 24486147, 20858115, 20795867
- PRPH (peripherin): PMID 23619632, 23847139, 22174098, 22003107, 23886945, 24196967
- TRPM1: PMID 21734298, 21896854, 21290293, 20846719, 20801142, 24146970
- ICAM1: PMID 22525368, 20952284, 22105941, 21386915, 20103715, 20368504
- CDH2: PMID 20153391, 23240058, 24154521, 21526120, 20362667, 21940944
- RDH10: PMID 23267101, 23267101, 22162152, 22162152, 22319578, 21360789
- CYSLTR2: PMID 21460218, 20192770, 22363559, 23295345, 24530699, 23613884
- TNF: PMID 23608634, 21139707, 21873684, 22714042, 21849807, 22971495
- CD4: PMID 23700203, 21732109, 20865422, 23948735, 22553736, 24069225
- PITX2: PMID 24257365, 23453514, 22039241, 21482354, 24248357, 22672048
- MAPK14: PMID 22226869, 22226869, 21075174, 20020778, 22959359, 22845794
- TAOK1: PMID 24819373, 22634628, 21368225, 21702058, 23108096, 23069760
- ST3GAL4: PMID 23821931, 20153747, 23101909, 23572102, 21851169, 24507647
- BDNF-AS: PMID 24629406, 20238038, 20127801, 22247466, 21304518, 24523530
- PDE6C: PMID 22936811, 23425697, 20800609, 23658786, 22634626, 22594562
- IFT46: PMID 21940944, 19238311, 19238311, 22327175, 22327175, 21943108
- PLXNA3: PMID 20375751, 20145421, 23352815, 24573280, 21911586, 20530658
- ATP4A: PMID 22296717, 23720753, 20188746, 23748216, 22773408, 24972232
- HERC2: PMID 22030354, 23766633, 24631474, 24296398, 23510045, 24083450
- CLDN5: PMID 20238029, 20653957, 23150382, 22348151, 21168935, 21374818
- PGP: PMID 19499229, 21436846, 21518571, 21516416, 22566632, 24902592
- TLR4: PMID 20801528, 20801528, 23241411, 21475655, 23908181, 22297487
- ABCA1: PMID 21088932, 20048052, 22394486, 22631427, 21789894, 24971547
- MED12: PMID 21340609, 20577102, 23260259, 21621262, 21378995, 19302076
- SPARC: PMID 21788491, 24210906, 24215535, 24076412, 20804843, 20107181
- MMP2: PMID 20583248, 20583248, 24871366, 23399998, 20554619, 20577598
- PLAU: PMID 22915030, 22152278, 20418775, 20883692, 20700110, 20700110
- PTPRC: PMID 21698008, 22631048, 21398287, 22378290, 24465873, 24480840
- ROCK1: PMID 20100544, 20062803, 23224710, 20887558, 22750411, 24042317
- TSC1: PMID 23826540, 23708122, 23431164, 20668662, 23209449, 20138028
- IL6: PMID 22973454, 22808260, 21530802, 22645143, 23649946, 20453544
- BCL2: PMID 19951705, 23744998, 23608328, 21047504, 23430084, 24726920
- GAP43 (growth associated protein 43): PMID 20406666, 20423852, 21311901, 20034105, 20238007, 20238007
- TUBE1: PMID 22076635, 22772029, 20827677, 20981255, 20960055, 20737600
- GJD2: PMID 21310920, 23874796, 23821744, 23307963, 23307963, 21192077
- CASP9 (caspase 9): PMID 20634778, 22405869, 23425694, 24385488, 20070171, 20802972
- VCAM1: PMID 20873226, 22288732, 21138840, 20937997, 21911582, 24145082
- BEST1: PMID 23964182, 21197113, 20696156, 24143172, 22884275, 21498618
- ATP8A2: PMID 21108733, 23144455, 20238039, 21176771, 21554544, 22170421
- HPD: PMID 20053849, 23197712, 23172916, 24465934, 20110327, 20014102
- CCL4L2: PMID 21220018, 22362506, 21850237, 23074204, 21775660, 20824139
- GUCA1A: PMID 22042849, 22392341, 24567338, 24567338, 24352742, 20152158
- CDKN2A: PMID 22131426, 22355249, 22414921, 20188438, 23701820, 23994067
- CNGA3: PMID 24676353, 23972307, 24269407, 24221507, 21911670, 24504161
- SYP (synaptophysin): PMID 20179789, 23131535, 22402333, 23986232, 20979443, 21750603
- TRAPPC9: PMID 23534255, 19768476, 20148655, 21637340, 20172774, 20463184
- GRN (granulin precursor): PMID 22570475, 23144455, 20404325, 21873672, 22229821, 21554544
- GFAP: PMID 23862099, 20497693, 20423852, 20238049, 20872245, 20799639
- ERG: PMID 22254503, 24577286, 24845640, 20389742, 20711798, 24695166
- PRSS3: PMID 23793268, 22171163, 22893415, 24664757, 21527995, 21426842
- EDN1: PMID 19875661, 22309805, 20668718, 20668718, 20628428, 20628428
- ELOVL4: PMID 20299492, 24664753, 24722693, 20238022, 21429867, 21429867
- POLD4: PMID 22131426, 23752611, 23922756, 24052641, 22405869, 22577772
- EPHB2: PMID 24523539, 24971547, 20238061, 21512811, 21847105, 23580485
- ATOH7: PMID 22065784, 20080942, 21441919, 22445509, 22200487, 20808762
- ARMS2 (age-related maculopathy susceptibility 2): PMID 22552255, 22552255, 21829675, 23706948, 23706948, 20574013
- OPN1LW: PMID 24111077, 23647944, 23951291, 22232366, 23986188, 22268644
- AWAT2: PMID 20141597, 24232693, 23383965, 20620757, 20565244, 20565244
- ISYNA1 (inositol-3-phosphate synthase 1): PMID 21331776, 20457203, 20830810, 20238052, 21983218, 22291637
- PNPLA2: PMID 22685380, 21683255, 20049507, 23642051, 22115973, 23903667
- ROS1: PMID 24613837, 22275801, 23000755, 20238015, 22775755, 21435354
- RTCA: PMID 22258620, 23197712, 21678528, 21334323, 21148186, 23813500
- PHLDA2: PMID 22159673, 21051702, 24970256, 21331684, 23493298, 24024178
- GRM6: PMID 23023788, 21734298, 20837674, 21896854, 22959359, 19932743
- CDT1: PMID 22138555, 21638281, 23979916, 20859661, 20859661, 22272278
- HBB: PMID 21482874, 24631317, 20875633, 23722747, 22355248, 21477493
- OPRM1: PMID 21224225, 22074921, 21418557, 20484690, 23301090, 23254557
- CRB1: PMID 23860032, 21757580, 24664736, 20670434, 20670434, 24346171
- VEGFA: PMID 23492431, 21082384, 21180259, 22011077, 22749677, 20173549
- BCL2L1 (BCL2 like 1): PMID 20003911, 22836101, 21873680, 24837143, 24837143, 21467180
- CSF2: PMID 22527007, 20658258, 21985781, 19909292, 24678778, 23443359
- HMOX1: PMID 23766473, 23504281, 24799032, 24508229, 22426130, 22426130
- SND1: PMID 21228386, 23467427, 21370951, 23154461, 24595383, 19489763
- RUMY2: PMID 20006575, 22577772, 23188723, 23188724, 22219652, 21999228
- APP: PMID 20978902, 21734608, 24806670, 24282556, 22279552, 19895809
- ISL1 (ISL LIM homeobox 1): PMID 23710143, 21576457, 21576457, 24348185, 24348185, 24327609
- MYO7A (myosin VIIA): PMID 24150896, 21901789, 21493626, 24199935, 24698764, 24698764
- PLXNA2: PMID 20042179, 20007831, 19874210, 20151275, 22435098, 23082278
- AGT: PMID 21486796, 22333041, 21599836, 21599836, 23814541, 20515775
- LPAR3: PMID 23217714, 20159112, 22076635, 23206555, 23206555, 23201751
- RHO: PMID 20211445, 20173963, 20434339, 20462314, 20079368, 20237251
- CRX (cone-rod homeobox): PMID 20238008, 23010727, 21797868, 23335994, 22514306, 21584261
- LIF: PMID 22152278, 22781340, 22645143, 20537992, 22372425, 22357924
- IGFBP1: PMID 23227848, 22402333, 20651471, 23912667, 23912667, 22028475
- ALDH1A2: PMID 20522805, 23733880, 23021139, 21532733, 22319578, 22592974
- SLC25A20 (solute carrier family 25 member 20): PMID 20426809, 21878117, 20403975, 24801623, 20438334, 22102330
- MINDY3: PMID 23275036, 22004450, 22215259, 23766325, 24451922, 24886702
- DDR2: PMID 20048052, 22291943, 22291943, 22967741, 21439020, 20053919
- PTK2B: PMID 21614171, 23982838, 22800456, 22800456, 20339831, 18955266
- PVALB (parvalbumin): PMID 21622558, 23518406, 22829714, 21294227, 22815351, 23933500
- JUP: PMID 22847029, 21454059, 22008240, 24266367, 23488152, 23348616
- POLA1: PMID 21987679, 21818132, 21271293, 23204797, 22176513, 23579735
- CD34: PMID 23390092, 20653693, 23771478, 22952405, 19952991, 20561980
- GJA1: PMID 20664797, 21310901, 21310901, 24940027, 24940027, 20375327
- AKR1B1: PMID 19830653, 22492303, 19761819, 22319578, 20412794, 22658411
- TYR: PMID 23401961, 24005310, 22492037, 21968110, 20140456, 21104270
- TP53: PMID 23608328, 24523410, 23762373, 23840687, 24726920, 21042410
- SIRT1: PMID 22219708, 23912262, 22969813, 20829644, 22187307, 24486147
- MAPK3 (mitogen-activated protein kinase 3): PMID 24819373, 22120545, 21125314, 22511624, 23555005, 24265135
- DKK1: PMID 24091497, 24091497, 21061158, 20027618, 22267304, 23188723
- KCNJ10: PMID 24005310, 21300747, 20616020, 21896869, 24382652, 20806048
